Disease: Bacterial keratitis
Species: Homo sapiens
Database: DisGeNET, all sources
UMLS: C0854211
Class: Disease or Syndrome

Score below 0.1, mostly text-mined (17):
- ACTB (actin beta)
- ALOX5 (arachidonate 5-lipoxygenase)
- ALOX15 (arachidonate 15-lipoxygenase)
- FLT4 (fms related receptor tyrosine kinase 4)
- FPR2 (formyl peptide receptor 2)
- IL1B (interleukin 1 beta)
- IL6 (interleukin 6)
- CXCL8 (C-X-C motif chemokine ligand 8)
- S100A8 (S100 calcium binding protein A8)
- ABCC8 (ATP binding cassette subfamily C member 8)
- TMSB4X (thymosin beta 4 X-linked)
- VIP (vasoactive intestinal peptide)
- BCL10 (BCL10 immune signaling adaptor)
- HEYL (hes related family bHLH transcription factor with YRPW motif like)
- SMOX (spermine oxidase)
- ABCC11 (ATP binding cassette subfamily C member 11)
- DEFB109B (defensin beta 109B)
